# OMD

Organism: Homo sapiens
Source: Harmonizome dataset Pathway Commons Protein-Protein Interactions
Set type: interacting protein
Association: protein-protein associations from low-throughput or high-throughput protein-protein interaction data
Measurement: association by data aggregation

osteomodulin.  (NCBI Entrez Gene Database, 4958)

Genes (20):
B3GNT7 B4GALT4 B3GNT3 ST3GAL1 B3GNT4 CHST5 ST3GAL2 B3GNT1 B4GALT3 B4GALT5 CHST2 B4GALT6 ST3GAL6 B3GNT2 B4GALT2 CHST6 ST3GAL3 B4GALT1 ST3GAL4 CHST1

Link: http://www.ncbi.nlm.nih.gov/gene/4958
